positive regulation of synaptic plasticity
Homo sapiens, Gene Ontology annotations

A process that increases synaptic plasticity, the ability of synapses to change as circumstances require. They may alter function, such as increasing or decreasing their sensitivity, or they may increase or decrease in actual numbers.

Identifier: GO:0031915
Synonyms: up regulation of synaptic plasticity; up-regulation of synaptic plasticity; upregulation of synaptic plasticity
Parent terms: is a regulation of synaptic plasticity
Child terms with annotated genes: positive regulation of synaptic plasticity by chemical substance (1)
Aspect: biological process
Evidence codes: IEA electronic annotation; ISS sequence or structural similarity

Genes annotated directly (5):
- ADCY8 (adenylate cyclase 8): involved in, ISS
- CFL1 (cofilin 1): involved in, IEA
- DBN1 (drebrin 1): involved in, ISS
- EPHB2 (EPH receptor B2): involved in, ISS (occurs in dentate gyrus of hippocampal formation); IEA
- SSH1 (slingshot protein phosphatase 1): involved in, IEA

Genes annotated directly: involved in, ISS; IEA (4):
- CDC20 (cell division cycle 20)
- NEUROD2 (neuronal differentiation 2)
- ANAPC2 (anaphase promoting complex subunit 2)
- CPLX2 (complexin 2)

Further genes annotated to more specific terms (1):
- MAP1B (microtubule associated protein 1B)
